gga-miR-1624
Gallus gallus, miRDB v6.0

Method: targets predicted by MirTarget, scored from 50 to 100; a score above 80 is most likely real

Predicted targets, score 80 to 90 (7):
- DYNC1I1 (dynein cytoplasmic 1 intermediate chain 1)
- SPTSSBL (serine palmitoyltransferase small subunit B-like)
- SMAP2 (small ArfGAP2)
- PDK3 (pyruvate dehydrogenase kinase 3)
- CHN2 (chimerin 2)
- CCNYL1 (cyclin Y like 1)
- PPFIA1 (PTPRF interacting protein alpha 1)

Predicted targets, score 90 to 100 (2):
- BROX (BRO1 domain and CAAX motif containing)
- LOC107049580 (bolA-like protein 1)

Transcript models since retired from RefSeq, score 80 or more (7):
XM_015281910 XM_015281915 XM_015281918 XM_015284337 XM_015286879 XM_015291765 XM_015292491
